GO term: molecular function activator activity
Species: Mus musculus
Database: Gene Ontology annotations
Description: A molecular function regulator that activates or increases the activity of its target via non-covalent binding that does not result in covalent modification to the target.
Identifier: GO:0140677
Parent terms: is a molecular function regulator activity
Child terms with annotated genes: actin severing activator activity (1); ATPase activator activity (26); enzyme activator activity (626); signaling receptor activator activity (612); transcription regulator activator activity (12); transporter activator activity (32)
Aspect: molecular function
Further genes annotated only to more specific terms: 1241
Evidence codes: EXP inferred from experiment; IBA biological aspect of ancestor; IDA direct assay; IEA electronic annotation; IEP expression pattern; IMP mutant phenotype; ISO sequence orthology

Genes annotated directly (10):
- Pdzd11 (PDZ domain containing 11): enables, ISO (part of biotin metabolic process; occurs in plasma membrane) PMID:21183659
- Ctnnb1 (catenin beta 1): enables, EXP PMID:21075118
- Incenp (inner centromere protein): enables, IBA; ISO
- Itgb6 (integrin beta 6): enables, IEA
- App (amyloid beta precursor protein): enables, IEA
- Prnp (prion protein): enables, IEP PMID:28945221
- Nek7 (NIMA (never in mitosis gene a)-related expressed kinase 7): enables, IDA (has input Nlrp3) PMID:26553871; IDA (has input Nlrp3) PMID:26642356; IDA (has input Nlrp3) PMID:26814970; IEA; 1 more
- Atp6ap1 (ATPase, H+ transporting, lysosomal accessory protein 1): enables, IMP (occurs in endosome membrane; directly positively regulates proton transmembrane transporter activity) PMID:22087256
- Supt5 (suppressor of Ty 5, DSIF elongation factor subunit): enables, ISO (occurs in nucleoplasm; directly positively regulates mRNA guanylyltransferase activity) PMID:10421630
- Bag6 (BCL2-associated athanogene 6): enables, IEA

Genes annotated directly: enables, IEA; ISO (6):
- Ptn (pleiotrophin)
- Caprin1 (cell cycle associated protein 1)
- Skp1 (S-phase kinase-associated protein 1)
- Ca9 (carbonic anhydrase 9)
- Cdkn1a (cyclin dependent kinase inhibitor 1A)
- Trp53 (transformation related protein 53)

Genes annotated directly: enables, ISO (16):
Akt2, Apoc2, Aurka, Cacna1s, Cited2, Epha2, Hmga1, Htra1, Map2k7, Map3k9, Met, Plcb3, Ptk2, Pttg1, Ramac, Ramacl
